Transcription factor: her (hermaphrodite)
Species: Drosophila melanogaster
Database: TFLink, small- and large-scale evidence

Targets (167):
Acsf2, Akap200, amon, Anp, Asap, Atg18b, baf, BcDNA.GH03108, Bre1, Brf, brv3, bys, Cadps, CenG1A, Cep97, CG10011, CG10260-RB, CG10747, CG10874, CG10874-RB, CG11362, CG11970, CG12851, CG13398, CG13698,
CG13762-RB, CG15335-RB, CG15528, CG16972, CG2116, CG2790, CG2991, CG32017, CG3294, CG32982, CG3437, CG3552, CG4069, CG43954, CG5056, CG7943, CG8036, CG8079, CG8677, CG8924, CG9008, CG9147, Chro, ci, colt,
COX7AL2, Cpr, crc, cyr, Dab, dj-1beta, Dmtn, Dpit47, Dus2, Dyrk3, E(Pc), eEF2, eIF2Bbeta, eIF6, EMC6, ey, Fbw5, Fbxl4, fipi, flfl, fwd, GatA, Glyat, goe, gpp,
GstE13, HINT1, HmgZ, hoip, Hr96, Hrs, Hs2st, Jasper, jp, kek4, Kif3C, l(1)G0320, lap, Lasp, MED10, Mef2, MFS10, mge, mGluR, Mio-RE, Mondo, mRpL23, mRpL41, mRpS23, mRpS26,
msn, myo, Nup37, Nup50, Oatp30B, Oatp30B-RC, omd, osa, p38b, P5cr, Pal1, PDCD-5, Pdrg1, Pect, ph-p, phtf, Pi4KIIIalpha, Pka-C1, Plc21C, Ppt2, Ptpmeg2, Pur-alpha, px, px-RC, Pxt,
Pyroxd1, RagA-B, RanGAP, Rbfox1, Reg-5, Rim2, RpL12, RpL32, RpL8, RpS10b, RpS27, RpS28b, RpS3A, RpS4, RpS6, RpS7, Rtnl1, Rtnl1-RD, sds22, Sema2a, Sesn, sff, slv, Snx27, Sry-delta,
Ssl1, Stim, sut1, Tdg, TfIIA-S, Tg, Thd1-RA, TRAM, Tsf2, Tsp97E, Ubc10, Ubc6, Ugalt, ush, Vha68-2, wts, zf30C
